# Sleep Bruxism

Organism: Homo sapiens
Source: Harmonizome dataset CTD Gene-Disease Associations
Set type: disease
Association: gene-disease associations by manual literature curation
Measurement: association by literature curation

Genes (9):
DBH SLC6A4 KCNJ3 KCNJ6 PRL CYP2D6 BDNF HTR2C KCNJ5

Link: http://ctdbase.org/detail.go?type=disease&acc=MESH:D020186
